GW644007X
Homo sapiens, DSigDB

Evidence: kinase inhibitor profiling, GSK panel

Targets (1):
- RET (ret proto-oncogene): 14.61% of control activity at 1uM
